Nephrotic Syndrome
Homo sapiens, Enrichr library GeDiPNet 2023

Set type: genes associated with a disease
Resource: http://gedipnet.bicnirrh.res.in/

Genes (165):
A2M, ADA, AHI1, ALB, ANLN, APOA1, ARHGDIA, ARL6, AXDND1, B2M, BBIP1, BBS1, BBS10, BBS12, BBS2, BBS4, BBS5, BBS7, BBS9, BTC, C17orf67, C1QA, C1R, C3, CASP10,
CCND1, CD2, CEP290, CFAP418, CHD7, CHST14, COL1A1, COL4A1, COL4A2, COL4A3, COL4A4, COL4A5, COQ2, COQ6, COQ8B, CRB2, DCLRE1C, DGKE, DMRT3, EMP2, F3, FGA, FGF2, FN1, FOXP3,
GATA3, GATA4, GLA, GPC5, GSN, GUCA2B, HLA-DQB1, HLA-DRB1, HSD11B2, IFT172, IFT27, IL2, IL2RG, IL7R, INF2, IRAK1, ITGA3, KANK1, KANK2, LAGE3, LAMA5, LAMB2, LIG4, LMNB2, LMX1B,
LYZ, LZTFL1, MAGI2, MAGI2-AS3, MAP3K1, MARS1, MEFV, MKKS, MKS1, MT-CO1, MT-CO2, MT-CO3, MT-ND1, MT-ND4, MT-ND5, MT-ND6, MT-TF, MT-TH, MT-TL1, MT-TQ, MT-TS1, MT-TS2, MT-TW, MYO1E, NCK1,
NCK2, NLRP3, NPHP1, NPHS1, NPHS2, NR0B1, NR5A1, NUP107, NUP133, NUP160, NUP205, NUP37, NUP85, NUP93, OSGEP, PARM1, PAX2, PDSS2, PLCE1, PLCE1-AS1, PMM2, PODXL, PRKCD, PTPRD, PTPRO,
RAG1, RAG2, RMRP, SAA1, SCARB2, SDCCAG8, SERPINA1, SERPINC1, SERPINE1, SGPL1, SLC17A5, SMARCAL1, SNAP29, SOD2, SOX9, SPP1, SRY, STAT4, TBC1D8B, TBX18, TF, TGFB1, TNS2, TP53RK, TPRKB,
TRIM25, TRIM32, TRPC6, TSBP1-AS1, TTC8, VAMP7, WDPCP, WDR4, WDR73, WT1, WWOX, XPO5, ZAP70, ZFPM2, ZNF592
